Organism: Homo sapiens
Source: Enrichr library ENCODE TF ChIP-seq 2015 (part 2 of 2)
Set type: target genes near binding peaks of a transcription factor in ChIP experiments
Resource: http://genome.ucsc.edu/ENCODE/downloads.html

Genes, continued:
MIR4707, MIR4732, MIR4736, MIR4740, MIR611, MIR718, MIR9-1, MIRLET7BHG, MIX23, MKLN1, MKNK1, MKRN1, MKRN2, MLF1, MMACHC, MMRN2, MMS22L, MNAT1, MNS1, MNX1, MOAP1, MOB1B, MOB2, MOB3C, MOCOS,
MOCS1, MOK, MON1B, MORN1, MORN2, MOSPD2, MOSPD3, MPC2, MPLKIP, MPP1, MPV17, MPZL3, MRE11, MRM2, MRM3, MRPL1, MRPL10, MRPL19, MRPL2, MRPL20, MRPL21, MRPL22, MRPL3, MRPL32, MRPL33,
MRPL38, MRPL39, MRPL43, MRPL44, MRPL45P2, MRPL46, MRPL47, MRPL50, MRPL52, MRPL9, MRPS12, MRPS14, MRPS15, MRPS17, MRPS18A, MRPS2, MRPS24, MRPS25, MRPS27, MRPS30, MRPS31, MRPS35, MRPS7, MRTO4, MSANTD2,
MSH2, MSN, MSRB2, MTA2, MTCH2, MTDH, MTERF4, MTF1, MTF2, MTFR1L, MTHFR, MTHFSD, MTMR10, MTMR4, MTMR6, MTMR8, MTR, MTRR, MTX1, MUS81, MUTYH, MXD3, MXI1, MXRA8, MYB,
MYBL2, MYH9, MYL12A, MYL4, MYO18A, MYOF, MYRIP, MYSM1, MZT1, MZT2B, NAA11, NAA20, NAA25, NAA38, NACC2, NADK2, NAE1, NAF1, NAGPA, NAP1L5, NAPA, NAPB, NAPG, NARF, NARS1,
NAT14, NAT9, NBEAL2, NBPF3, NCAPG2, NCBP1, NCEH1, NCK1, NCKAP1L, NCOA5, NCSTN, NDC1, NDFIP1, NDOR1, NDST2, NDUFA10, NDUFA11, NDUFA13, NDUFA2, NDUFA7, NDUFA9, NDUFAB1, NDUFAF1, NDUFAF5, NDUFAF6,
NDUFAF7, NDUFAF8, NDUFB10, NDUFB2, NDUFB4, NDUFB6, NDUFB7, NDUFB9, NDUFS3, NDUFS5, NDUFS8, NDUFV1, NECAP1, NECAP2, NEIL2, NEIL3, NEK5, NEK7, NEK9, NEMF, NET1, NEU1, NEURL2, NFAT5, NFATC2,
NFATC2IP, NFATC4, NFIL3, NFKBIA, NFKBID, NFKBIL1, NFKBIZ, NFS1, NFXL1, NFYB, NHERF1, NHP2, NIBAN1, NICOL1, NIPA1, NIPSNAP2, NIPSNAP3A, NIPSNAP3B, NISCH, NIT1, NKAP, NKAPP1, NKIRAS2, NME6, NMRAL2P,
NMT1, NNT, NOAZFP, NOB1, NOC4L, NOL10, NOL11, NOL12, NOL3, NOL8, NOLC1, NOM1, NOP10, NOP2, NOP53, NOP56, NOP58, NOPCHAP1, NOSIP, NPHP4, NPLOC4, NPM3, NPRL3, NQO1, NR1H2,
NR2C1, NR2C2AP, NR4A3, NRBF2, NRBP1, NRM, NRSN2, NRXN2, NSL1, NSMAF, NSMCE2, NSMCE3, NSMCE4A, NSUN5, NT5DC3, NT5M, NTHL1, NUBP1, NUBPL, NUDCD1, NUDCD3, NUDT1, NUDT13, NUDT16, NUDT17,
NUDT21, NUDT22, NUDT6, NUMA1, NUMB, NUP133, NUP188, NUP210, NUP58, NUP85, NUP88, NUP93, NUP98, NUSAP1, NXPE3, OAZ1, OBI1, OCEL1, OCRL, ODF2, OGDHL, OGG1, OLMALINC, OPHN1, OR2L13,
ORAI3, ORC1, ORC3, ORMDL1, ORMDL3, OSBP, OSBPL8, OSGEP, OSR2, OST4, OTUD6B, OVCA2, OXLD1, OXR1, OXTR, P4HA2, PA2G4, PABIR1, PABIR2, PABIR3, PABPC1, PABPC4, PACC1, PACRGL, PAF1,
PAFAH1B3, PAGR1, PAK6, PALM3, PAM16, PAN2, PAPOLG, PARK7, PARP14, PARP2, PARP3, PARPBP, PARS2, PAXBP1, PBLD, PC, PCK2, PCMT1, PCMTD2, PCNA, PCNT, PCOLCE, PCSK9, PDCD11, PDCD4,
PDCD6, PDCL, PDE3B, PDE8A, PDIA3, PDIA6, PDLIM5, PDLIM7, PDP2, PDS5B, PDSS2, PDXK, PDZD11, PEAK1, PEBP1, PELI1, PEMT, PER1, PER2, PET117, PEX13, PEX14, PEX3, PFDN2, PFDN5,
PFKFB3, PGAP2, PGBD4, PGK1, PGS1, PHACTR4, PHAX, PHC3, PHETA1, PHF1, PHF20, PHF21A, PHOSPHO2, PHOSPHO2-KLHL23, PHYH, PHYKPL, PIAS3, PIBF1, PIERCE1, PIERCE2, PIGG, PIGH, PIGL, PIGM, PIGQ,
PIGT, PIGY, PIH1D2, PIK3CG, PIK3IP1, PIK3R4, PILRB, PIM2, PIN4, PIP4K2A, PIP4P2, PIP5KL1, PIR, PIWIL4, PKIG, PKLR, PKM, PKMYT1, PKN3, PKP3, PLA2G15, PLA2G6, PLAUR, PLBD1, PLCB3,
PLD6, PLEKHA8, PLEKHF2, PLEKHM3, PLIN2, PLIN5, PLK3, PLOD1, PLPP6, PMPCA, PMPCB, PMS2, PMS2P3, PMVK, PNMA1, PNMA8A, PNO1, PNP, PNPLA6, PNPLA8, PNRC1, PNRC2, POC1A, POFUT1, POFUT2,
POGLUT2, POGZ, POLA2, POLD1, POLDIP2, POLE4, POLH, POLI, POLR1A, POLR1C, POLR1D, POLR1E, POLR1F, POLR1H, POLR2B, POLR2C, POLR2J, POLR2J3, POLR2J4, POLR3D, POLR3G, POLR3GL, POLRMT, POMT1, POP7,
POR, PPA1, PPAN, PPAN-P2RY11, PPARGC1B, PPCDC, PPCS, PPDPF, PPIB, PPIE, PPIH, PPIL1, PPM1K, PPM1L, PPP1CA, PPP1CC, PPP1R14A, PPP1R16B, PPP1R37, PPP1R42, PPP1R8, PPP3CB, PPP3CC, PPP6C, PPP6R1,
PPWD1, PRCC, PRDM1, PRDX2, PRDX3, PRDX4, PRECSIT, PRELID2, PRELID3A, PRIM1, PRKAB1, PRKAB2, PRKAG1, PRKAR2A, PRKCB, PRKCSH, PRKRIP1, PRMT2IP, PRMT6, PRMT7, PRNP, PROSER1, PROSER2, PRP4K, PRPF3,
PRPF31, PRPF38A, PRPF38B, PRPF39, PRPF40B, PRPF6, PRPF8, PRPS2, PRPSAP1, PRR14L, PRR19, PRR29, PRSS21, PRSS30P, PRUNE1, PSAP, PSIP1, PSMA1, PSMA3, PSMA4, PSMA6, PSMA7, PSMB4, PSMB6, PSMC1,
PSMC3IP, PSMD11, PSMD4, PSMD7, PSMD8, PSMG1, PSTPIP2, PTBP1, PTCD1, PTDSS2, PTGR2, PTGR3, PTMS, PTPN6, PTPRU, PTRH2, PTRHD1, PTTG1, PUM1, PUS1, PXK, PXT1, PYCR2, PYROXD1, QARS,
QDPR, QKI, QNG1, QRSL1, QTMAN, QTRT1, QTRT2, R3HCC1, R3HCC1L, RAB11A, RAB11FIP1, RAB11FIP2, RAB14, RAB1A, RAB21, RAB29, RAB31, RAB33B, RAB39A, RAB3A, RAB4A, RAB5C, RAB7A, RAB8B, RABAC1,
RABEPK, RABGGTA, RABGGTB, RABL3, RABL6, RACGAP1, RAD18, RAD21, RAD21L1, RAD51AP2, RAD51B, RAD51C, RAD51D, RAD52, RAD54L, RADIL, RAF1, RAI1, RALA, RALGAPB, RANBP6, RANBP9, RANGAP1, RAP1B, RAP2B,
RAP2C, RARA, RARS1, RARS2, RASGRP4, RASSF1, RB1CC1, RBAK, RBAK-RBAKDN, RBIS, RBL1, RBM12, RBM15B, RBM17, RBM18, RBM19, RBM23, RBM25, RBM28, RBM3, RBM33, RBM41, RBM45, RBM48, RBM6,
RBM8A, RBMX2, RBP5, RBSN, RCAN3, RCAN3AS, RCE1, RCL1, RCOR1, RDH10, RDH11, RDX, RECQL4, RECQL5, REDIC1, REEP6, REL, RELT, RER1, RETREG3, RFC3, RFPL4B, RGP1, RGS10, RGS5,
RHBDD2, RHCE, RHEBL1, RHOB, RHOC, RIC8A, RIDA, RILPL2, RINT1, RIOK1, RIOX1, RIPK2, RLN3, RMDN1, RMDN3, RMND1, RMND5B, RNASEL, RND1, RNF114, RNF125, RNF138, RNF141, RNF166, RNF168,
RNF182, RNF185, RNF207, RNF216, RNF216P1, RNF24, RNF25, RNF4, RNF43, RNF44, RNF7, RNF8, RNGTT, RNU4ATAC, RP2, RPA2, RPAP1, RPF2, RPGR, RPL10A, RPL13A, RPL13AP5, RPL14, RPL19, RPL23A,
RPL26L1, RPL29, RPL30, RPL34, RPL35, RPL35A, RPL36, RPL36A, RPL36A-HNRNPH2, RPL38, RPL41, RPL7, RPL7A, RPLP0, RPN1, RPP14, RPP25L, RPP30, RPP38, RPRD1B, RPS14, RPS15, RPS16, RPS19, RPS19BP1,
RPS23, RPS24, RPS25, RPS26, RPS27, RPS29, RPS6KB2, RPS6KC1, RPS7, RPS9, RPTOR, RPUSD2, RPUSD3, RPUSD4, RRAGA, RRP1, RRP12, RRP1B, RRP7A, RRP7BP, RRP8, RRS1, RSAD1, RSBN1, RSF1,
RSL1D1, RTCA, RTF2, RTL6, RTL8C, RTTN, RUBCN, RUFY2, RUNDC1, RUNX1, RUSC1-AS1, RUSC2, RWDD2B, RWDD3, S100A13, S100P, S100Z, SAAL1, SAC3D1, SACK1D, SACK1G, SAFB, SAFB2, SAGE1, SAMD4A,
SAMHD1, SAMM50, SAMSN1, SAP18, SAPCD2, SAR1B, SART3, SBDS, SBDSP1, SC5D, SCAF11, SCAMP1, SCAMP2, SCAND2P, SCAP, SCARB1, SCFD2, SCG5, SCLY, SCN2A, SCO1, SCO2, SCRN2, SDAD1, SDC4,
SDCBP, SDHAF1, SDHAF2, SDHC, SDR39U1, SDR42E1, SEC14L5, SEC16A, SEC22A, SEC22B, SEC23B, SEC61A1, SEC61B, SEC63, SECISBP2L, SELENOO, SELENOW, SELPLG, SEMA7A, SENP2, SEPTIN11, SEPTIN7, SEPTIN7P2, SERINC3, SERPINH1,
SERTAD1, SESN2, SETD1A, SETD4, SETD6, SF3A1, SF3A3, SF3B3, SF3B5, SFI1, SFT2D3, SFXN1, SFXN3, SFXN5, SGMS1, SH2B1, SH2D2A, SH3BGR, SH3BGRL3, SH3GLB1, SHARPIN, SHCBP1, SHKBP1, SHMT1, SHQ1,
SHROOM1, SIKE1, SIL1, SINHCAF, SIPA1L3, SIRT2, SIRT4, SIRT6, SIX4, SKA1, SKA3, SKAP2, SKP1, SKP2, SLC10A3, SLC11A2, SLC12A2-DT, SLC12A5, SLC12A6, SLC13A4, SLC19A1, SLC19A2, SLC25A16, SLC25A20, SLC25A22,
SLC25A25, SLC25A33, SLC25A35, SLC25A38, SLC25A39, SLC25A4, SLC25A44, SLC25A5, SLC25A51, SLC26A1, SLC26A2, SLC27A2, SLC29A1, SLC2A12, SLC2A3, SLC30A5, SLC30A9, SLC31A2, SLC33A2, SLC35A4, SLC35A5, SLC35B3, SLC35D1, SLC35D4, SLC35E1,
SLC35E2B, SLC35F6, SLC35G1, SLC37A4, SLC38A7, SLC39A11, SLC39A8, SLC39A9, SLC40A1, SLC43A2, SLC4A2, SLC52A2, SLC67A2, SLC6A9, SLC7A5, SLC7A5P2, SLC7A6OS, SLC9A8, SLC9B1, SLC9D1, SLCO4A1, SLF2, SLIRP, SLTM, SLU7,
SMAD4, SMAP1, SMAP2, SMARCA5, SMARCD2, SMC5, SMCHD1, SMCO1, SMDT1, SMG6, SMG7-AS1, SMG8, SMIM10, SMIM11, SMIM13, SMIM19, SMIM3, SMIM7, SMIM8, SMS, SMTN, SMURF2, SMYD2, SMYD3, SMYD5,
SNAPIN, SNAR-G2, SNF8, SNHG11, SNHG32, SNHG7, SNHG9, SNIP1, SNORA17A, SNORA18, SNORA25, SNORA26, SNORA8, SNORD12, SNORD46, SNORD58A, SNORD59A, SNORD6, SNRK, SNRNP200, SNRNP27, SNRNP40, SNRNP48, SNRPA, SNRPB,
SNRPB2, SNRPD2, SNRPF, SNTB2, SNU13, SNX1, SNX11, SNX13, SNX14, SNX17, SNX18, SNX19, SNX2, SNX9, SOCS4, SOCS5, SOD1, SORD, SP1, SPA17, SPAG7, SPATA4, SPATA7, SPCS1, SPCS2,
SPCS3, SPDL1, SPDYC, SPECC1, SPECC1L, SPEF1, SPHK1, SPICE1, SPIN2B, SPINK6, SPMIP4, SPOCK1, SPPL2A, SPPL2B, SPRTN, SPRYD4, SPSB2, SPTA1, SPTAN1, SPTLC1, SQLE, SRCAP, SRD5A3, SREK1, SRF,
SRFBP1, SRP19, SRPK1, SRPRA, SRRD, SRRM3, SRSF1, SRSF5, SS18L2, SSBP4, SSR1, SSR2, SSR3, SSX2IP, ST3GAL3, ST3GAL4, ST7-AS1, STARD10, STARD3, STARD3NL, STAT1, STAT2, STAU2, STEAP1, STEAP1B,
STEAP3, STEEP1, STIL, STIM2, STK11, STK17B, STK26, STK36, STK38, STK38L, STMN1, STMN3, STOML1, STRAP, STX11, STX12, STX5, STX6, STX7, STYXL1, SUB1, SUCLG2, SULT4A1, SUMO1, SUMO3,
SURF2, SUV39H1, SVBP, SWSAP1, SYAP1, SYCE2, SYNRG, SYS1-DBNDD2, SYT10, SYTL1, SZT2, TAB1, TACO1, TADA1, TAF11, TAF12, TAF13, TAF1A, TAF1C, TALDO1, TAMM41, TANGO6, TAPT1, TATDN1, TATDN3,
TAX1BP3, TBC1D10A, TBC1D13, TBC1D15, TBC1D17, TBC1D19, TBC1D22A, TBC1D5, TBCB, TBCC, TBCD, TBCE, TBCEL, TBX1, TBXAS1, TCEA1, TCEAL8, TCEAL9, TCERG1, TCF7L2, TCHP, TCIRG1, TCTA, TCTN1, TCTN3,
TDP1, TDRG1, TECPR2, TEDC1, TEF, TENT2, TERF2, TERF2IP, TESK2, TESMIN, TEX264, TEX9, TFAP4, TFB1M, TFDP1, TFG, TFIP11, TFPI, TFR2, TGDS, TGFB1, TGS1, THAP7, THAP9, THOC1,
THOC3, THSD1P1, THUMPD2, THYN1, TIA1, TIAL1, TIGD7, TIMCC, TIMELESS, TIMM10B, TIMM13, TIMM29, TIMM8A, TIMM9, TINF2, TIPARP-AS1, TIPRL, TJAP1, TK1, TKFC, TKTL2, TLE6, TLN1, TLNRD1, TM2D1,
TM6SF1, TM7SF2, TM9SF1, TM9SF2, TMCC2, TMED7, TMED7-TICAM2, TMEM102, TMEM106B, TMEM106C, TMEM107, TMEM109, TMEM11, TMEM117, TMEM120A, TMEM126A, TMEM126B, TMEM127, TMEM131L, TMEM141, TMEM143, TMEM145, TMEM147, TMEM14C, TMEM150A,
TMEM160, TMEM161A, TMEM161B, TMEM167A, TMEM18, TMEM187, TMEM198, TMEM203, TMEM214, TMEM216, TMEM230, TMEM234, TMEM243, TMEM245, TMEM25, TMEM253, TMEM255B, TMEM256, TMEM256-PLSCR3, TMEM258, TMEM263, TMEM33, TMEM35B, TMEM39B, TMEM41A,
TMEM41B, TMEM45A, TMEM50B, TMEM62, TMEM65, TMEM68, TMEM79, TMEM80, TMEM97, TMLHE, TMPO, TMT1A, TMUB2, TMX1, TMX3, TNFAIP1, TNFRSF10A-DT, TNFRSF10B, TNFRSF12A, TNFRSF1A, TNFRSF1B, TNFRSF21, TNFRSF8, TNNI3, TNPO1,
TNPO2, TNRC6A, TNS2, TOB2P1, TOLLIP, TOM1L1, TOMM22, TOMM34, TOMM5, TOMM7, TOR1A, TOR1B, TP53, TP53BP1, TPH2, TPK1, TPP1, TPPP3, TPR, TPRG1L, TPRKB, TPST1, TRAF5, TRAF6, TRAFD1,
TRAIP, TRAM1, TRAPPC12, TRAPPC13, TRAPPC2B, TRAPPC2L, TRAPPC4, TREX1, TRIAP1, TRIM21, TRIM24, TRIM4, TRIM56, TRIM62, TRIM68, TRIP4, TRIR, TRIT1, TRMT10C, TRMT2A, TRMT61A, TRNAU1AP, TROAP, TRPA1, TRPM4,
TRPT1, TRPV2, TRUB1, TSC1, TSC22D4, TSFM, TSHZ1, TSKU, TSLIG1, TSLIG3C, TSPAN13, TSPAN17, TSPAN3, TSPYL1, TSPYL2, TSPYL6, TSR2, TSR3, TTC17, TTC21A, TTC21B, TTC23L, TTC27, TTC28-AS1, TTC39B,
TTC5, TTC9B, TTF1, TTLL13, TTLL4, TTLL5, TUBB2A, TUBB4B, TUBD1, TUBGCP6, TWF1, TWNK, TXLNA, TXNDC16, TXNDC2, TXNL1, TXNL4B, TXNRD1, TYMSOS, TYW1B, TYW2, UBA2, UBA5, UBA6, UBAC2-AS1,
UBALD2, UBAP1, UBASH3A, UBE2A, UBE2B, UBE2D1, UBE2D2, UBE2H, UBE2J1, UBE2K, UBE2L3, UBE2L6, UBE2N, UBE2O, UBE2V2, UBE2W, UBE2Z, UBE3D, UBE4B, UBL5, UBOX5, UBR1, UBR2, UBR7, UBXN1,
UBXN2A, UBXN2B, UBXN4, UBXN6, UBXN7, UBXN8, UCK1, UGGT1, UGGT2, UHRF2, UIMC1, ULK3, UMPS, UNC13B, UNC50, UNC5B, UNC79, UPF1, UQCC2, UQCRC1, UQCRC2, UQCRFS1, UQCRH, UQCRQ, URB2,
USE1, USF1, USO1, USP19, USP2, USP33, USP34, USP39, USP45, USP48, USP51, USP8, UTP14A, UTP25, UTP3, UTP4, UTP6, UXT, VAMP1, VAMP8, VAPA, VAPB, VBP1, VCF1, VCF2,
VCL, VCPKMT, VDAC3, VGF, VMA12, VMP1, VPS11, VPS13A, VPS13C, VPS25, VPS26C, VPS28, VPS29, VPS33A, VPS33B, VPS35L, VPS45, VPS4A, VPS4B, VPS50, VPS53, VPS72, VPS8, VPS9D1, VRK1,
VTA1, VTI1A, VTN, VTRNA1-2, VTRNA1-3, VTRNA2-1, WASH2P, WASHC2A, WASHC2C, WASHC5, WBP11, WDFY1, WDHD1, WDR11, WDR18, WDR19, WDR24, WDR25, WDR27, WDR3, WDR31, WDR35, WDR43, WDR53, WDR55,
WDR62, WDR7, WDR76, WDR83OS, WDR89, WDTC1, WFDC3, WFS1, WSCD2, WT1-AS, XPC, XPNPEP1, XPNPEP3, XPO4, XPO5, XRCC1, XRCC3, XRCC4, XRCC5, XRN1, XRN2, XRRA1, XTBD1, XYLB, YAE1,
YAF2, YBEY, YIF1A, YIF1B, YIPF2, YIPF3, YJU2B, YLPM1, YRDC, YTHDC1, YTHDC2, YWHAE, YWHAH, YWHAH-AS1, YWHAZ, ZBED8, ZBED8L, ZBTB11, ZBTB17, ZBTB2, ZBTB21, ZBTB24, ZBTB33, ZBTB4, ZBTB6,
ZC3H10, ZC3H14, ZC3H7B, ZC3HC1, ZC4H2, ZCCHC4, ZCCHC8, ZCCHC9, ZDHHC24, ZFAND1, ZFAND2B, ZFAND5, ZFAND6, ZFC3H1, ZFP30, ZFP37, ZFR, ZFYVE19, ZKSCAN1, ZKSCAN8, ZMIZ1, ZMPSTE24, ZMYM1, ZMYM3, ZNF101,
ZNF107, ZNF121, ZNF136, ZNF138, ZNF143, ZNF148, ZNF169, ZNF17, ZNF175, ZNF177, ZNF182, ZNF195, ZNF204P, ZNF205, ZNF207, ZNF224, ZNF226, ZNF227, ZNF23, ZNF230, ZNF235, ZNF25, ZNF251, ZNF254, ZNF257,
ZNF266, ZNF271P, ZNF273, ZNF274, ZNF276, ZNF277, ZNF280A, ZNF282, ZNF283, ZNF285, ZNF292, ZNF300P1, ZNF304, ZNF32, ZNF329, ZNF331, ZNF333, ZNF335, ZNF337, ZNF33B, ZNF35, ZNF367, ZNF37A, ZNF37BP, ZNF394,
ZNF396, ZNF398, ZNF408, ZNF414, ZNF417, ZNF419, ZNF425, ZNF426, ZNF428, ZNF43, ZNF431, ZNF436-AS1, ZNF44, ZNF440, ZNF441, ZNF442, ZNF443, ZNF45, ZNF461, ZNF468, ZNF473CR, ZNF483, ZNF485, ZNF490, ZNF501,
ZNF502, ZNF512, ZNF519, ZNF527, ZNF530, ZNF540, ZNF542P, ZNF543, ZNF547, ZNF548, ZNF549, ZNF552, ZNF563, ZNF564, ZNF566, ZNF571, ZNF572, ZNF573, ZNF576, ZNF578, ZNF581, ZNF582, ZNF586, ZNF587, ZNF593,
ZNF599, ZNF600, ZNF607, ZNF611, ZNF614, ZNF615, ZNF619, ZNF622, ZNF626, ZNF628, ZNF629, ZNF638, ZNF641, ZNF649, ZNF652, ZNF653, ZNF655, ZNF670, ZNF670-ZNF695, ZNF671, ZNF674, ZNF675, ZNF680, ZNF684, ZNF689,
ZNF691, ZNF695, ZNF696, ZNF700, ZNF707, ZNF708, ZNF726, ZNF749, ZNF75A, ZNF765, ZNF771, ZNF774, ZNF777, ZNF780B, ZNF781, ZNF784, ZNF785, ZNF8, ZNF800, ZNF805, ZNF821, ZNF823, ZNF830, ZNF837, ZNF862,
ZNF92, ZRANB2, ZSCAN12, ZSCAN20, ZSCAN21, ZSCAN31, ZSCAN32, ZSCAN9, ZSWIM6, ZSWIM7, ZUP1, ZWINT, ZXDC, ZYG11B

Gene list: TBL1XR1 K562 hg19
